Organism: Drosophila melanogaster
Source: FlyEnrichr library GO Biological Process GeneRIF Predicted zscore
Set type: genes predicted for the term from their co-expression with genes already linked to it

Genes (38):
- Psi (P-element somatic inhibitor)
- Lam (Lamin)
- ec (echinus)
- shg (shotgun)
- DIP2 (DISCO Interacting Protein 2)
- Ino80 (INO80 complex subunit)
- PDZ-GEF (PDZ domain-containing guanine nucleotide exchange factor)
- jumu (jumeau)
- Trl (Trithorax-like)
- kuz (kuzbanian)
- Wnt5 (Wnt oncogene analog 5)
- N (Notch)
- Spc105R (Spc105-related)
- CtBP (C-terminal Binding Protein)
- kug (kugelei)
- DCP2 (Decapping protein 2)
- disp (dispatched)
- enok (enoki mushroom)
- fra (frazzled)
- Inx2 (Innexin 2)
- Polr2A (RNA polymerase II subunit A)
- XNP (XNP)
- ihog (interference hedgehog)
- tefu (telomere fusion)
- Nipped-A (Nipped-A)
- rod (rough deal)
- kto (kohtalo)
- pzg (putzig)
- PlexB (Plexin B)
- pod1 (pod1 coronin)
- Kdm2 (Lysine demethylase 2)
- robo2 (roundabout 2)
- Src42A (Src oncogene at 42A)
- Ser (Serrate)
- Ge-1 (Ge-1)
- fs(1)h (female sterile (1) homeotic)
- tara (taranis)
- Tollo (tollo)

Gene list: muscle cell differentiation (GO:0042692)
